GO0035872 nucleotide binding domain leucine rich repeat containing receptor signaling pathway
Homo sapiens, miEAA, miRWalk GO mature

microRNAs (128):
- hsa-miR-30b-5p
- hsa-miR-133a-3p
- hsa-miR-760
- hsa-miR-484
- hsa-miR-122-5p
- hsa-let-7g-5p
- hsa-miR-185-5p
- hsa-miR-520c-3p
- hsa-miR-93-3p
- hsa-miR-1287-5p
- hsa-let-7c-5p
- hsa-miR-365a-3p
- hsa-miR-221-3p
- hsa-miR-143-3p
- hsa-miR-148a-3p
- hsa-miR-146b-5p
- hsa-miR-183-5p
- hsa-miR-877-5p
- hsa-miR-34c-5p
- hsa-miR-19b-1-5p
- hsa-miR-125b-5p
- hsa-miR-877-3p
- hsa-miR-26a-5p
- hsa-miR-630
- hsa-miR-200c-3p
- hsa-miR-17-5p
- hsa-miR-30c-5p
- hsa-miR-199a-5p
- hsa-miR-1226-3p
- hsa-miR-20a-5p
- hsa-miR-335-5p
- hsa-miR-500a-5p
- hsa-miR-124-3p
- hsa-miR-125a-5p
- hsa-miR-1260b
- hsa-miR-200b-3p
- hsa-miR-324-3p
- hsa-miR-328-3p
- hsa-miR-296-5p
- hsa-miR-181c-5p
- hsa-miR-99a-5p
- hsa-miR-151a-3p
- hsa-miR-192-5p
- hsa-miR-615-3p
- hsa-miR-15a-5p
- hsa-miR-449a
- hsa-miR-429
- hsa-miR-98-5p
- hsa-miR-181a-5p
- hsa-miR-532-3p
- hsa-miR-100-5p
- hsa-miR-24-2-5p
- hsa-miR-106b-5p
- hsa-miR-16-5p
- hsa-miR-155-5p
- hsa-miR-101-3p
- hsa-miR-29a-3p
- hsa-miR-296-3p
- hsa-miR-769-3p
- hsa-miR-146a-5p
- hsa-miR-128-3p
- hsa-miR-501-5p
- hsa-miR-181d-5p
- hsa-miR-23b-3p
- hsa-miR-148b-3p
- hsa-miR-150-5p
- hsa-miR-425-5p
- hsa-miR-30d-5p
- hsa-let-7d-5p
- hsa-miR-451a
- hsa-miR-423-3p
- hsa-miR-378a-3p
- hsa-miR-182-5p
- hsa-let-7b-5p
- hsa-miR-96-5p
- hsa-miR-375-3p
- hsa-miR-373-3p
- hsa-miR-3620-3p
- hsa-miR-21-5p
- hsa-miR-18a-5p
- hsa-miR-197-3p
- hsa-miR-29c-3p
- hsa-miR-181b-5p
- hsa-miR-222-3p
- hsa-miR-149-5p
- hsa-miR-186-5p
- hsa-miR-18a-3p
- hsa-miR-1-3p
- hsa-miR-153-3p
- hsa-miR-215-5p
- hsa-miR-223-3p
- hsa-let-7f-5p
- hsa-miR-106a-5p
- hsa-miR-34a-5p
- hsa-miR-34b-5p
- hsa-miR-1226-5p
- hsa-miR-218-5p
- hsa-miR-195-5p
- hsa-mir-491
- hsa-miR-196a-5p
- hsa-miR-320b
- hsa-miR-7-5p
- hsa-miR-10a-5p
- hsa-miR-103a-3p
- hsa-miR-320a-3p
- hsa-miR-29b-3p
- hsa-miR-744-5p
- hsa-miR-145-5p
- hsa-miR-455-3p
- hsa-miR-148b-5p
- hsa-miR-92a-1-5p
- hsa-miR-196b-5p
- hsa-miR-330-5p
- hsa-miR-193b-3p
- hsa-miR-15b-5p
- hsa-let-7a-5p
- hsa-miR-132-3p
- hsa-miR-34b-3p
- hsa-miR-26b-5p
- hsa-miR-130a-3p
- hsa-miR-24-3p
- hsa-miR-92a-3p
- hsa-miR-1301-3p
- hsa-miR-30a-5p
- hsa-miR-136-5p
- hsa-miR-204-5p
- hsa-mir-186
- hsa-miR-491-5p
